Organism: Homo sapiens
Source: GenCC gene-disease validity submissions

Genes (3):
- PITX2 (paired like homeodomain 2): strong (autosomal dominant, PanelApp Australia) PMID:30457409 PMID:31185933
- PITX3 (paired like homeodomain 3): strong (autosomal dominant, PanelApp Australia) PMID:29405783
- OPN1MW (opsin 1, medium wave sensitive): moderate (x-linked, PanelApp Australia) PMID:25168334 PMID:32860923

Disease: disorder of visual system
Identifier: MONDO:0024458
